microRNA set: GO0036109 alpha linolenic acid metabolic process
Species: Homo sapiens
Database: miEAA, miRWalk GO mature

microRNAs (28):
- hsa-let-7b-5p
- hsa-miR-1-3p
- hsa-miR-10a-5p
- hsa-miR-124-3p
- hsa-miR-1260b
- hsa-miR-155-5p
- hsa-miR-16-5p
- hsa-miR-17-3p
- hsa-miR-18a-3p
- hsa-miR-191-5p
- hsa-miR-192-5p
- hsa-miR-19b-3p
- hsa-miR-215-5p
- hsa-miR-23a-3p
- hsa-miR-26b-5p
- hsa-miR-30a-5p
- hsa-miR-324-3p
- hsa-miR-324-5p
- hsa-miR-335-5p
- hsa-miR-34a-5p
- hsa-miR-423-3p
- hsa-miR-484
- hsa-miR-500a-3p
- hsa-miR-615-3p
- hsa-miR-769-5p
- hsa-miR-877-3p
- hsa-miR-92b-5p
- hsa-miR-93-3p
